tumor necrosis factor receptor binding
Xenopus tropicalis, Gene Ontology annotations

Binding to a tumor necrosis factor receptor.

Identifier: GO:0005164
Synonyms: TNF receptor binding
Parent terms: is a tumor necrosis factor receptor superfamily binding
Aspect: molecular function
Evidence codes: IBA biological aspect of ancestor; IEA electronic annotation

Genes annotated directly (3):
- traf2 (TNF receptor associated factor 2): enables, IEA; IBA
- trim37 (tripartite motif containing 37): enables, IBA
- traf1 (TNF receptor associated factor 1): enables, IEA; IBA

Genes annotated directly: enables, IEA (20):
traf4, lta, traf3, faslg, tnfsf13, eda, tnfsf14, tnf, traf5, traf6, XB22061511, tnfsf10, tnfsf8, ltb, tnfsf15, tnfsf11, cd40lg, tnfsf13b, tnfsf12, tnfsf10l
